# NON RARE IN EUROPE: Hypodontia ORPHA:2227

Organism: Homo sapiens
Source: Enrichr library Orphanet Augmented 2021
Set type: genes associated with a disease
Resource: http://www.orphadata.org/

Genes (110):
WNT10A LTBP3 GRB7 PERP PTPRK TLE2 MTUS1 RIPK4 SLC44A3 CNKSR1 TSPAN9 TMEM125 VWA1 EPS8L2 ITM2A EPN2 CBLC EPN3 PLXNB1 AXIN2 PPP1R13B DDR1 KRT19 S100A14 HID1
PKP3 EDA PATJ EFNA1 NHSL3 EPCAM EBF4 TNK1 SLCO2A1 PPL NEO1 C11orf52 RAB25 EGFR ANO1 ENTPD2 EPHA2 DOCK9 NPNT ARHGEF5 FGFR2 DLG3 LAMA5 PLEKHA7 ITGB4
PTPRU CDH3 BOK PLEKHG5 LAD1 BCAM OVOL2 KDF1 ESRP1 MYO5B B4GALNT3 MSX1 RHOD IRF6 KIAA1671 GOLGA2P7 ERBB2 MYO1D AGAP1 PCDH1 LSR CEP170B PRSS22 CRB3 COBL
TGFA BMP4 MAL2 SOX9 CLDN4 CDS1 PTPRF LRATD2 NEBL PAX9 NTN4 FHIP1A ARHGEF16 DSP YAP1 KIAA1217 KCNK1 DMKN SOWAHB CDC50B LRIG3 CAMSAP3 FAM110C WFS1 DAB2IP
CDC42BPG EPB41L4B ERBB3 ENTREP1 FGFR1 SYT7 MYH14 EPPK1 IL20RA JAG2
